# Elavl3

Organism: Mus musculus
Source: miEAA, miRTarBase mature

microRNAs (6):
- mmu-miR-124-3p
- mmu-miR-3059-5p
- mmu-miR-3098-3p
- mmu-miR-3966
- mmu-miR-683
- mmu-miR-692
